Sargocentron diadema: curated Gene Ontology annotations
Source: UniProt-GOA
Evidence codes: ISS sequence or structural similarity

membrane (cellular component, GO:0016020)
- rho (Rhodopsin): located in, ISS

photoreceptor disc membrane (cellular component, GO:0097381)
- rho: located in, ISS

plasma membrane (cellular component, GO:0005886)
- rho: located in, ISS

G protein-coupled opsin signaling pathway (biological process, GO:0016056)
- rho: involved in, ISS

absorption of visible light (biological process, GO:0016038)
- rho: involved in, ISS

transducin-mediated opsin signaling pathway (biological process, GO:0141190)
- rho: involved in, ISS

11-cis retinal binding (molecular function, GO:0005502)
- rho: enables, ISS

G protein-coupled photoreceptor activity (molecular function, GO:0008020)
- rho: enables, ISS
